# regulation of barbed-end actin filament capping

Organism: Drosophila melanogaster
Source: Gene Ontology annotations
Aspect: biological process
Evidence codes: IBA biological aspect of ancestor; ISS sequence or structural similarity

Any process that modulates the frequency, rate or extent of barbed-end actin filament capping.

Genes annotated directly (2):
- CG31715 (uncharacterized protein): involved in, ISS; IBA
- CG7423 (uncharacterized protein): involved in, IBA

Identifier: GO:2000812
Synonyms: regulation of barbed-end actin capping activity; regulation of barbed-end F-actin capping activity; regulation of plus-end actin filament capping activity; regulation of plus-end F-actin capping activity
Parent terms: is a regulation of actin filament polymerization; is a regulation of actin filament depolymerization
Regulates: regulates barbed-end actin filament capping
